Choreatic disease
Homo sapiens, Enrichr library DisGeNET

Set type: genes associated with a disease
Resource: https://www.disgenet.org

Genes (40):
GPR88, OPA3, ATXN1, TSEN34, PRNP, TRAPPC11, HTT, TBP, MECR, ATXN7, FTL, PDE10A, PLA2G6, NKX2-1, ACAT2, MECP2, PDGFRB, JPH3, FOXG1, ADCY5, ARSA, TSEN2, CHMP1A, SLC20A2, CTDP1,
CP, TAF1, KIF5A, VPS13A, SLC6A8, SLC6A3, TYROBP, SEPSECS, GM2A, CARS2, KIF1C, MRE11, PDGFB, TREM2, AARS1
